Reactome Pathways 2024
Organism: Homo sapiens
Source: Harmonizome
Sets of proteins participating in pathways from Reactome, updated for 2024

HSPD1, MYBL2, NOP2, NPM1, TFAP2A (TFAP2A acts as a transcriptional repressor during retinoic acid induced cell differentiation)
CDKN1A, KDM5B, MYC, TFAP2A, TFAP2C (TFAP2 (AP-2) family regulates transcription of cell cycle factors)
CDKN1A, PCBP4, TP53, ZNF385A (Transcriptional activation of cell cycle inhibitor p21)
ADRA2A, ADRA2B, ADRA2C (Adrenaline signalling through Alpha-2 adrenergic receptor)
NTF3, NTRK3, PLCG1 (Activated NTRK3 signals through PLCG1)
NAPEPLD (Biosynthesis of A2E, implicated in retinal degradation)
SLC26A2 (Defective SLC26A2 causes chondrodysplasias)
ALOX5, GPX4, HPGD, LTA4H (Biosynthesis of D-series resolvins)
ABCB1, ABCG2, SLC22A1, SLC22A2, SLC22A3 (Abacavir transmembrane transport)
IDH1 (Abnormal conversion of 2-oxoglutarate to 2-hydroxyglutarate)
DDX5, RB1, VHL, ZCRB1 (Replication of the SARS-CoV-1 genome)
ABCC8, KCNJ11 (Defective ABCC8 can cause hypo- and hyper-glycemias)
APRT (Defective APRT disrupts adenine salvage)
SLC25A14, SLC25A27, UCP1, UCP2, UCP3 (The fatty acid cycling model)
CREB1, MECP2, MEF2C, PPARG, RBFOX1 (MECP2 regulates transcription factors)
ALOX12, ALOX5, ALOX5AP, HPGD, LTC4S, PTGR1 (Biosynthesis of Lipoxins (LX))
HGS (Inhibition of membrane repair)
DHPS, DOHH, EIF5A, EIF5A2 (Hypusine synthesis from eIF5A-lysine)
CCR5, CD4, CXCR4, LOC124904439, PPIA (Binding and entry of HIV virion)
SLC3A1, SLC7A9 (Defective SLC3A1 causes cystinuria (CSNU))
BDNF, NTF4, NTRK2, PLCG1 (Activated NTRK2 signals through PLCG1)
MTMR2, PI4K2B, PI4KA, SACM1L, SBF1 (Synthesis of PIPs at the ER membrane)
MAN2B1, MAN2B2, MAN2C1, MANBA (Lysosomal oligosaccharide catabolism)
ATRX, DAXX (Defective Inhibition of DNA Recombination at Telomere)
DDX5, RB1, VHL, ZCRB1 (SARS-CoV-2 Genome Replication and Transcription)
GSTM4, LTC4S (Biosynthesis of DHA-derived sulfido conjugates)
SLC3A1, SLC7A9 (Defective SLC7A9 causes cystinuria (CSNU))
FLT3 (FLT3 mutants bind TKIs)
MLH1, MSH2, MSH3, MSH6, PMS2 (Diseases of Mismatch Repair (MMR))
GCAT, RIDA, SDS, SDSL (Threonine catabolism)
